Organism: Homo sapiens
Source: Enrichr library Enrichr Users Contributed Lists 2020
Set type: gene lists contributed by users
Resource: https://maayanlab.cloud/Enrichr

Genes (276):
VLDLR, HDAC3, HPD, EMC8, CHTOP, UROC1, AHNAK, RGCC, SLC12A6, GLYAT, ASPDH, PLA2G12B, ZRANB2, CTDNEP1, CCDC80, PANK2, CDK16, UOX, FNTA, IFT43, FOXA3, NKAP, BCL2, RAP1GDS1, INHBC,
PI4KA, PSAT1, SEC61A2, DMTF1, ZC2HC1A, SERPIND1, MAX, KYNU, ASGR1, MCM4, SNAPIN, PROC, LPL, ALDOB, FTCD, NECAP2, HPX, CMTR1, ACTA2, AFM, C8B, SEC24B, HDAC7, BAAT, ATE1,
ADH4, GLTP, NXN, EXOC2, F2, PRMT1, F13B, NID1, ABI2, SAMD9L, CIDEC, SERPINA11, PLG, PANK4, SENP7, CPSF7, BCL2L2, ELOVL2, F12, ANXA2P2, AXL, SEC14L2, PBXIP1, RGMA, CERS5,
HK2, CNOT2, SPARC, LGALS1, PLCD1, AMBP, AKAP12, CPB2, PRPF40B, TRIQK, TRIOBP, APBB2, MBL2, SLC44A2, LAMC1, PLIN4, COL5A1, WTIP, VAT1, ADD1, SLC35A4, ENDOD1, COL6A1, NCAPD3, ATMIN,
SNCG, BHMT2, FAM76B, ABCG5, PIGR, EMP1, EHMT2, EPC1, LEPROT, SLC27A5, APOA5, C8A, APOC4, SPSB1, SPECC1L, C9, KLC1, HAO1, MFGE8, TNXA, TTR, HRG, TMEM65, FHL1, CREB3L3,
TDRP, F11, ILF2, PIAS1, SMG1, ALDH8A1, ITIH4, RAB34, SNN, CLK2, SUN1, TRPS1, AHSG, GINS4, ADAMTS2, ADCY6, AZGP1, SCCPDH, GNB5, CYTH3, LCAT, HSD17B2, SMAD5, ABCB4, UGT3A2,
PPIC, ICMT, PPP3R1, C1QTNF9, RCAN3, MPRIP, OXCT1, TAF9B, CAV1, ITIH1, AOC3, FGG, CDC42EP3, SPP2, CYP7B1, SLC75A1, ATP1B3, TMEM50B, RAB11FIP5, TIMP3, SLC17A2, FETUB, CPS1, MAPRE2, APOF,
RRM2B, APOA1, ACOX2, KMO, LEP, PLEKHG2, CD63, APPL2, ABCB11, F9, CBR3, S100A6, LAMB2, ADIPOQ, MASP1, RNASE4, LOXL1, KNG1, MRPS6, C1QTNF9B, RABGAP1, ANKFY1, GPX3, PRMT2, LTBP3,
ENTPD2, CHD4, SH3GLB2, DPYSL2, POP4, ARG1, MAT1A, UPB1, NDN, ANXA2, HS3ST1, CKAP5, CDAN1, PLEKHA2, APOM, HMG20A, SORT1, LTBP4, CYP8B1, SLC22A1, RASL12, TMEM87A, HABP2, C8G, SMIM7,
GLTPD2, ALYREF, MAP3K12, ITIH2, UGT3A1, SLC24A3, PLGRKT, NR1I2, ARHGAP1, APOH, AGAP1, HAMP, PROZ, DTX3, MCRS1, ADPRH, INO80C, TTC36, SUMO1, LSM3, TMT1B, CD151, SUGP2, PRNP, GPX7,
BRD9, QPRT, IL1RAP, TNXB, AGXT, NR1H4, HOXC6, EPS15L1, RBMS2, TFR2, PKM, MASP2, GNMT, PPP1R9A, LXN, THY1, ADD3, HPN, PMM1, ADIG, DYNC1I2, SESN1, LZTS2, DCTN4, SNX2,
MED15

Set: Hypoxia
